GO term: PcG protein complex
Species: Gallus gallus
Database: Gene Ontology annotations
Description: A chromatin-associated multiprotein complex containing Polycomb Group proteins. In Drosophila, Polycomb group proteins are involved in the long-term maintenance of gene repression, and PcG protein complexes associate with Polycomb group response elements (PREs) in target genes to regulate higher-order chromatin structure.
Identifier: GO:0031519
Synonyms: Polycomb Group protein complex
Parent terms: is a nuclear protein-containing complex
Child terms with annotated genes: ESC/E(Z) complex (12); PRC1 complex (12); PR-DUB complex (4)
Aspect: cellular component
Evidence codes: IBA biological aspect of ancestor; IEA electronic annotation; ISS sequence or structural similarity

Genes annotated directly (7):
- CSNK2A2 (casein kinase 2 alpha 2): colocalizes with, IEA
- CSNK2A1 (casein kinase 2 alpha 1): colocalizes with, ISS
- CSNK2B (Casein kinase II subunit beta): colocalizes with, ISS
- A0A8V0X6G2: part of, IBA
- BMI1 (BMI1 proto-oncogene, polycomb ring finger): part of, ISS
- YY2 (YY2 transcription factor): part of, IBA; IEA
- A0A8V0X9J9: part of, IBA

Genes annotated directly: part of, IEA (10):
- CBX2 (chromobox 2)
- CBX8 (chromobox 8)
- KDM2B (lysine demethylase 2B)
- PCGF3 (polycomb group ring finger 3)
- PCGF5 (polycomb group ring finger 5)
- PCGF6 (polycomb group ring finger 6)
- PHC1 (polyhomeotic homolog 1)
- PHC2 (polyhomeotic homolog 2)
- PHC3 (polyhomeotic homolog 3)
- SUZ12 (SUZ12 polycomb repressive complex 2 subunit)

Further genes annotated to more specific terms (18):
- AEBP2 (AE binding protein 2)
- ASXL1 (additional sex combs like 1, transcriptional regulator)
- ASXL2 (additional sex combs like 2, transcriptional regulator)
- ASXL3 (additional sex combs like 3, transcriptional regulator)
- BAP1 (BRCA1 associated protein 1)
- CBX7 (chromobox homolog 7)
- EED (embryonic ectoderm development)
- EZH1 (enhancer of zeste 1 polycomb repressive complex 2 subunit)
- HDAC2 (histone deacetylase 2)
- JARID2 (jumonji and AT-rich interaction domain containing 2)
- MTF2 (metal response element binding transcription factor 2)
- PCGF2 (polycomb group ring finger 2)
- PHF19 (PHD finger protein 19)
- RBBP4 (RB binding protein 4, chromatin remodeling factor)
- RBBP7 (RB binding protein 7, chromatin remodeling factor)
- SAMD7 (sterile alpha motif domain containing 7)
- SIRT1 (sirtuin 1)
- TRIM37 (tripartite motif containing 37)
